Structure: excretory secretory system
Species: Caenorhabditis elegans
Database: WormBase anatomy annotations
Description: An organ system consists of the excretory system and associated glands.
Identifier: WBbt:0006850
Parent terms: is a Organ system
Child terms with annotated genes: excretory system (2181)
Further genes annotated only to more specific terms: 2138

Genes expressed here (2):
- uggt-1 (UDP-Glucose Glycoprotein glucosylTransferase): WBPaper00060116
- reps-1 (REPS (RalBP1-associated Eps domain-containing protein) homolog): WBPaper00044183

Genes expressed here: enriched, WBPaper00065841 (200):
aat-1, acp-7, ant-1.2, atln-2, B0228.9, bcl-11, bcmo-2, best-1, best-13, bus-19, C04A2.15, C04C3.14, C06E4.3, C06G4.6, C07B5.8, C07E3.3, C17C3.15, C18A11.1, C26G2.2, C34B2.9, C35C5.9, C37C3.12, C45B11.6, C53B7.3, C54E4.4,
C54G4.4, cdc-50.B, cdr-4, ceh-27, cepr-104.2, cest-35.1, cgt-3, clc-17, clc-6, cpg-18, crp-1, cyp-13A12, cyp-13A5, cyp-33A1, cyp-33C8, D1053.3, D1054.8, D1086.18, D1086.19, delm-1, duox-2, elo-6, endu-2, ergi-1, F07C3.9,
F09B12.7, F09F9.1, F13B6.1, F13B6.2, F16F9.1, F20G2.1, F22F4.9, F23H12.3, F26E4.7, F31D4.8, F31E3.12, F31E9.3, F32A5.4, F35G2.1, F41H10.5, F44B9.10, F53A9.9, F54B8.4, F56C9.8, F57F5.3, faah-1, fcmt-1, fipr-2, ges-1, gpx-3,
gsp-4, gspd-1, gst-19, gst-25, gst-30, gst-7, hex-5, hpo-26, hsp-16.20, hsp-43, idpp-14, idpp-15, idpp-16, ifc-2, K05F1.10, K06A4.7, K10D6.4, kin-9, lact-3, lact-6, lagr-1, lbp-5, lec-7, lgx-1, lido-17,
linc-109, linc-37, M03D4.4, M176.5, M60.6, M79.2, M88.4, magu-4, mop-25.1, nadk-1, ncr-1, nhr-10, nhr-117, nhr-130, nhr-135, nhr-156, nhr-201, nhr-202, nhr-231, nhr-237, nhr-28, nhr-57, nhr-62, nhr-7, nhr-97,
npr-41, nspg-1, osta-3, pgp-14, pgp-15, pha-4, plpp-1.2, pnc-1, pqn-31, pqn-89, pqn-94, prdm-14, ptr-11, R08F11.4, R10D12.7, R10E12.2, rdy-2, sdz-8, sms-5, soc-1, sox-3, spi-2, sptl-2, srlf-12, srlf-19,
srlf-3, srlf-35, srr-4, srv-8, sssh-1, strm-1, T07F10.3, T16H12.9, T20B5.2, T21D12.12, T25G12.11, T26H2.10, T28B8.3, taf-7.1, tat-2, tat-3, tir-1, tre-4, tsp-16, ttr-21, ttr-26, ttr-27, txt-8, uda-1, valv-1,
vamp-8, VF13D12L.3, W02F12.2, W10C8.6, wrt-5, Y116A8B.1, Y116A8B.4, Y116A8C.29, Y17G7B.23, Y37D8A.16, Y41C4A.11, Y49A3A.4, Y54G11A.4, Y65A5A.1, Y70C5C.1, Y73F4A.2, Y73F4A.3, Y9D1A.2, ZC116.1, ZC328.3, ZK262.2, ZK742.4, ZK792.4, ZK836.3, ztf-2
